Gene set: Mesenchymal Cell Differentiation (GO:0048762)
Species: Homo sapiens
Database: Enrichr library GO Biological Process 2026
Set type: genes annotated to a Gene Ontology biological process
Resource: http://www.geneontology.org/

Genes (62):
- LEF1 (lymphoid enhancer binding factor 1)
- SEMA3C (semaphorin 3C)
- NOG (noggin)
- HTR2B (5-hydroxytryptamine receptor 2B)
- NOTCH4 (notch receptor 4)
- FOXF2 (forkhead box F2)
- SLC39A10 (solute carrier family 39 member 10)
- BMP7 (bone morphogenetic protein 7)
- HMGA2 (high mobility group AT-hook 2)
- WNT5A (Wnt family member 5A)
- TGFBR2 (transforming growth factor beta receptor 2)
- CTNNB1 (catenin beta 1)
- TGFBR1 (transforming growth factor beta receptor 1)
- SLC39A6 (solute carrier family 39 member 6)
- FBXL17 (F-box and leucine rich repeat protein 17)
- MEF2C (myocyte enhancer factor 2C)
- HEY2 (hes related family bHLH transcription factor with YRPW motif 2)
- RANBP3L (RAN binding protein 3 like)
- RBPJ (recombination signal binding protein for immunoglobulin kappa J region)
- SIX2 (SIX homeobox 2)
- RBX1 (ring-box 1)
- LRP6 (LDL receptor related protein 6)
- AKNA (AT-hook transcription factor)
- SNAI2 (snail family transcriptional repressor 2)
- NCAM1 (neural cell adhesion molecule 1)
- SMAD4 (SMAD family member 4)
- TGFB2 (transforming growth factor beta 2)
- OTUD5 (OTU deubiquitinase 5)
- SKP1 (S-phase kinase associated protein 1)
- TBX20 (T-box transcription factor 20)
- SOX9 (SRY-box transcription factor 9)
- FGFR2 (fibroblast growth factor receptor 2)
- DDX5 (DEAD-box helicase 5)
- ROCK2 (Rho associated coiled-coil containing protein kinase 2)
- TRIM28 (tripartite motif containing 28)
- IGF1 (insulin like growth factor 1)
- HIF1A (hypoxia inducible factor 1 subunit alpha)
- TGFBR3 (transforming growth factor beta receptor 3)
- DDX17 (DEAD-box helicase 17)
- ROCK1 (Rho associated coiled-coil containing protein kinase 1)
- FOXC1 (forkhead box C1)
- SNAI1 (snail family transcriptional repressor 1)
- HNRNPAB (heterogeneous nuclear ribonucleoprotein A/B)
- HEYL (hes related family bHLH transcription factor with YRPW motif like)
- CUL7 (cullin 7)
- HGF (hepatocyte growth factor)
- TGFBR3L (transforming growth factor beta receptor 3 like)
- TGFB1 (transforming growth factor beta 1)
- AMELX (amelogenin X-linked)
- SACK1D (scaffolding CK1 anchoring protein D)
- S100A4 (S100 calcium binding protein A4)
- CUL1 (cullin 1)
- GSK3B (glycogen synthase kinase 3 beta)
- NOTCH1 (notch receptor 1)
- FGFR1 (fibroblast growth factor receptor 1)
- DLG5 (discs large MAGUK scaffold protein 5)
- WNT4 (Wnt family member 4)
- BMP2 (bone morphogenetic protein 2)
- ISL1 (ISL LIM homeobox 1)
- LOXL2 (lysyl oxidase like 2)
- LOXL3 (lysyl oxidase like 3)
- ZFP64 (ZFP64 zinc finger protein)
